Pathway: PID_VEGFR1_2_PATHWAY
Species: Rattus norvegicus
Database: MSigDB C2, Enrichment Map gene sets
Note: members projected from human orthologs

Genes (63):
Mapk1 Map2k2 Rhoa Akt1 Vtn Vcl Mapkapk2 Nck1 Pak2 Flt1 Iqgap1 Grb2 Camkk2 Prkcd Src Akap1 Hgs Raf1 Nck2 Map2k1 Ptpn6 Pik3r1 Dnm2 Nos3 Cdh5
Cbl Ptprj Map2k3 Prkcb Mapk14 Gab1 Fyn Ptpn11 Ptk2b Itgav Mapk11 Sh2d2a Prkaa2 Ctnna1 Grb10 Pxn Map2k6 Prkaa1 Nedd4 Hsp90ab1 Myof Braf Cav1 Fes Plcg1
Prkag1 Hsp90aa1 Ptpn2 Ctnnb1 Pdpk1 Arf1 Ptk2 Prkab1 Prkaca Fbxw11 Mapk3 Prkca Vegfa
